Organism: Rattus norvegicus
Source: miEAA, GO Annotations indirect mature

microRNAs (15):
rno-miR-133a-3p rno-miR-133b-3p rno-miR-141-3p rno-miR-150-5p rno-miR-190a-5p rno-miR-203a-3p rno-miR-214-3p rno-miR-26b-5p rno-miR-27b-3p rno-miR-29a-3p rno-miR-29b-3p rno-miR-30a-5p rno-miR-30b-5p rno-miR-30c-5p rno-miR-450a-5p

microRNA set: heparin binding (GO:0008201)
